Organism: Mus musculus
Source: Gene Ontology annotations
Aspect: cellular component
Evidence codes: IBA biological aspect of ancestor; IDA direct assay; IEA electronic annotation; ISO sequence orthology; ISS sequence or structural similarity

Genes annotated directly (5):
- Cebpa (CCAAT/enhancer binding protein alpha): part of, ISO
- E2f1 (E2F transcription factor 1): part of, IBA; IEA; ISO
- E2f2 (E2F transcription factor 2): part of, ISS
- Rb1 (RB transcriptional corepressor 1): part of, IDA PMID:20224733; IDA PMID:8336704; IBA; IEA; 2 more
- Tfdp1 (transcription factor Dp 1): part of, IEA; ISS; ISO

GO term: Rb-E2F complex
A multiprotein complex containing a heterodimeric E2F transcription factor and a Retinoblastoma (Rb) family member. This complex is capable of repressing transcription of E2F-regulated genes in order to regulate cell cycle progression.
Identifier: GO:0035189
Synonyms: retinoblastoma-E2F complex
Parent terms: is a RNA polymerase II transcription regulator complex
